Gene set: PMC6445394 F1
Species: Homo sapiens
Database: Enrichr library PFOCR Pathways 2023
Study: PMC6445394
Set type: genes read from a pathway figure of a published paper
Resource: https://pfocr.wikipathways.org/

Genes (12):
- STAT1 (signal transducer and activator of transcription 1)
- TLR3 (toll like receptor 3)
- TLR7 (toll like receptor 7)
- TLR8 (toll like receptor 8)
- MYD88 (MYD88 innate immune signal transduction adaptor)
- USP18 (ubiquitin specific peptidase 18)
- IRF7 (interferon regulatory factor 7)
- STAT2 (signal transducer and activator of transcription 2)
- ADAR (adenosine deaminase RNA specific)
- MAVS (mitochondrial antiviral signaling protein)
- IRF3 (interferon regulatory factor 3)
- FADD (Fas associated via death domain)
